Gene list: A431 Secretory S1 30609389
Species: Homo sapiens
Database: Enrichr library SubCell BarCode
Set type: proteins located in a subcellular compartment
Resource: http://www.subcellbarcode.org/

Genes (509):
ABCA3, ABCA5, ABCB9, ABCC10, ABCD4, ABHD13, ABO, ACP2, ADM, AGTRAP, ALOXE3, ANGEL1, AP1AR, ARFRP1, ARL1, ARL8A, ARL8B, ATL2, ATL3, ATP11B, ATP11C, ATP13A2, ATP2C1, ATP6V0A1, ATP6V0A2,
ATP6V0A4, ATP6V0D1, ATP9B, B3GNT1, B3GNT2, B3GNT9, B4GALNT1, B4GALT1, B4GALT2, B4GALT4, B4GALT5, B4GALT7, BCAP29, BET1, BET1L, BICDL2, BORCS5, BORCS6, BPNT2, BSPRY, BTBD9, C11orf24, C1GALT1, C1GALT1C1, C5orf15,
C6orf47, CANT1, CASD1, CCDC14, CCDC191, CCDC39, CCDC61, CCDC77, CCDC80, CD63, CDC50A, CHPF, CHPF2, CHST11, CHST12, CHST14, CHST3, CHST7, CHSY1, CLCN2, CLCN3, CLCN4, CLCN5, CLCN6, CLCN7,
CLN3, CNIH1, CPD, CRACR2A, CRACR2B, CRB3, CSGALNACT1, CSGALNACT2, CST6, CYB561, DENND11, DESI2, DIPK1A, DIPK2A, DNAJC13, DNAJC5, DOCK6, DSE, DUSP22, DYSF, EBAG9, ECE1, EFCAB14, ELAPOR2, ENDOD1,
ENTPD4, ENTPD6, ENTPD7, ERGIC1, ERGIC2, ERGIC3, ESYT1, EXT2, EXTL2, EXTL3, F2RL1, FAM177A1, FAM193B, FAM20B, FAM20C, FAM219B, FAM234B, FAM3C, FAM3D, FAM47E-STBD1, FBXO34, FGFBP1, FKRP, FKTN, FLOT2,
FMR1, FRK, FRRS1, FTH1, FTL, FURIN, FUT3, FUT8, FXR1, GALNT1, GALNT10, GALNT11, GALNT12, GALNT14, GALNT18, GALNT2, GALNT3, GALNT5, GALNT6, GALNT7, GBA1, GCNT1, GDAP2, GIMAP2, GINM1,
GLB1L2, GLCE, GLG1, GLT8D1, GNPTAB, GOLGA1, GOLGA2, GOLGA5, GOLGB1, GOLIM4, GOLM1, GOLM2, GOLPH3, GOLT1B, GORASP1, GORASP2, GOSR1, GPNMB, GPR107, GPR108, GPR180, GPRC5A, GPRC5C, HBEGF, HEG1,
HERC2, HFE, HGSNAT, HILPDA, HS2ST1, IGF2R, IGFBP3, INPP5K, IQCE, ITFG1, ITM2B, ITM2C, JTB, KANSL1, KCNK1, KCNK5, KDELR3, KIAA0319, KIAA0319L, KIAA0753, KIAA1328, KREMEN1, KRT5, LAMP2, LAMP3,
LAMTOR1, LAMTOR2, LAMTOR3, LAMTOR5, LAPTM4A, LAPTM4B, LARP4, LDLR, LMAN1, LMAN2, LMAN2L, LMBRD1, LMBRD2, LMTK2, LNPEP, LOXL3, LRP1, LRP10, LTBP2, LYSMD3, LYSMD4, M6PR, MAN1A2, MAN1B1, MAN2A1,
MAN2A2, MANEA, MANEAL, MCOLN2, MCOLN3, MCTP2, METRNL, MFSD1, MFSD11, MFSD12, MFSD6, MFSD8, MGAT1, MGAT2, MGAT4B, MGAT5, MIB1, MICAL2, MLST8, MPPE1, MREG, MTOR, MYCBP2, MYO5B, MYOF,
NAGPA, NAPA, NAPG, NBR1, NDFIP1, NDFIP2, NDST1, NEURL4, NIPA2, NMNAT1, NMU, NPC1, NSF, P2RX4, PAM, PDZD8, PDZK1IP1, PGAP2, PHF11, PI4K2A, PI4K2B, PIGR, PIP4P1, PITPNM2, PLD1,
PLPP5, PODXL, POMGNT1, PPM1L, PRRG2, PSEN2, PTPRJ, PXYLP1, QSOX1, QSOX2, RAB11FIP1, RAB11FIP2, RAB11FIP5, RAB14, RAB15, RAB17, RAB1A, RAB1B, RAB25, RAB27A, RAB2A, RAB2B, RAB30, RAB31, RAB32,
RAB33B, RAB38, RAB4A, RAB6A, RAB9A, RABAC1, RBMS2, REEP3, REEP5, RER1, RETREG2, RFFL, RFNG, RHBDD2, RNF128, RNF13, RNF167, RPL23A, RPL24, RPL36AL, RPTOR, RTN3, RTN4, RUFY2, RXYLT1,
SCAMP1, SCAMP2, SCAMP3, SCARB2, SCFD1, SEC22A, SEMA3B, SEMA3F, SERINC1, SERINC3, SEZ6L2, SFT2D2, SFT2D3, SGMS1, SGMS2, SIDT2, SLC10A7, SLC12A4, SLC12A8, SLC12A9, SLC15A4, SLC17A5, SLC22A15, SLC29A3, SLC2A13,
SLC2A6, SLC30A5, SLC30A6, SLC35A1, SLC35A2, SLC35A5, SLC35B1, SLC35B2, SLC35B3, SLC35C1, SLC35E1, SLC35E2B, SLC35F2, SLC35F5, SLC35F6, SLC35H1, SLC37A1, SLC38A10, SLC38A7, SLC38A9, SLC39A1, SLC39A3, SLC39A8, SLC39A9, SLC41A1,
SLC45A3, SLC49A4, SLC52A3, SLC60A2, SLC61A1, SLC71A2, SLC8B1, SLC9A6, SLC9A7, SLC9A8, SLC9A9, SLC9D1, SMIM1, SMOC1, SNX13, SNX14, SNX19, SNX25, SORCS2, SORL1, SORT1, SPINT2, SPINT3, SPNS1, SPPL3,
SPRING1, SPRY1, SPRYD7, ST3GAL1, ST3GAL2, ST3GAL4, ST6GALNAC2, ST6GALNAC4, STARD3, STARD3NL, STK11IP, STX10, STX12, STX16, STX5, STX6, STX7, STX8, STYK1, SYNGR1, SYNGR2, SYNGR3, SYS1, TBC1D31, TCIRG1,
TEX2, TFRC, TGOLN2, TLR3, TM9SF2, TM9SF3, TM9SF4, TMED1, TMED10, TMED2, TMED3, TMED4, TMED5, TMED9, TMEM106B, TMEM115, TMEM123, TMEM134, TMEM165, TMEM168, TMEM175, TMEM179B, TMEM181, TMEM183A, TMEM192,
TMEM200B, TMEM44, TMEM45A, TMEM59, TMEM63A, TMEM64, TMEM87A, TMEM87B, TMEM9B, TMF1, TNFSF15, TPCN1, TPCN2, TPST1, TPST2, TRIM14, TRIP11, TSPAN10, TSPAN31, TTC22, TTLL5, TTYH3, UBIAD1, UGCG, UXS1,
VAMP3, VAMP4, VAMP5, VAMP7, VAMP8, VOPP1, VSIG10, VTI1A, VTI1B, WDFY1, WWOX, XYLT2, YIF1B, YIPF1, YIPF2, YIPF3, YIPF4, YIPF5, YIPF6, ZC3HAV1, ZDHHC13, ZDHHC17, ZDHHC7, ZFPL1, ZFYVE27,
ZNF16, ZNF22, ZNF234, ZNF251, ZNF394, ZNF431, ZNF432, ZNF563, ZNF564
